Set: Positive Regulation of Macroautophagy (GO:0016239)
Species: Homo sapiens
Database: Enrichr library GO Biological Process 2026
Set type: genes annotated to a Gene Ontology biological process
Resource: http://www.geneontology.org/

Genes (81):
ADRB2, CDK5RAP3, PIP4K2A, SLC25A5, FBXO7, SNX18, SESN1, RALB, SESN2, LRSAM1, SNX7, GNAI3, SPTLC2, SH3GLB1, MOAP1, UBE2A, PINK1, VDAC1, TRIM13, TRIM32, CALCOCO2, HTT, SCOC, LACRT, PRKN,
DDRGK1, PIP4K2C, KAT5, BNIP3L, DCN, STING1, RAB3GAP1, IKBKG, CSNK2A1, KDR, PAFAH1B2, MAP3K7, UFL1, GPSM1, SNX30, CERS1, NOD2, C9orf72, WDR24, SPTLC1, SIRT1, STUB1, EPM2A, AMBRA1, WDR45,
UVRAG, SNX4, TBK1, RNF31, VPS13D, SMCR8, SESN3, IRGM, SUPT5H, ATG2A, TSC2, PRKAA2, LARP1, EIF2AK1, IL4, BNIP3, RUFY4, WAC, FYCO1, WIPI1, BAG3, OPTN, ELAPOR1, SLC25A4, RAB3GAP2,
PIP4K2B, USP33, ZDHHC19, TOM1, HSPB8, DELE1
